# positive regulation of tolerance induction

Organism: Homo sapiens
Source: Harmonizome dataset GO Biological Process Annotations 2015
Set type: biological process

Any process that activates or increases the frequency, rate, or extent of tolerance induction. (Gene Ontology, GO_0002645)

Genes (9):
- IRAK3 (interleukin 1 receptor associated kinase 3)
- HLA-G (major histocompatibility complex, class I, G)
- IDO1 (indoleamine 2,3-dioxygenase 1)
- FOXJ1 (forkhead box J1)
- CBLB (Cbl proto-oncogene B)
- CD3E (CD3 epsilon subunit of T-cell receptor complex)
- TGFBR2 (transforming growth factor beta receptor 2)
- ITCH (itchy E3 ubiquitin protein ligase)
- FOXP3 (forkhead box P3)

Link: http://amigo.geneontology.org/amigo/term/GO:0002645
